# Toll signaling pathway (GO:0008063)

Organism: Drosophila melanogaster
Source: FlyEnrichr library GO Biological Process 2018
Set type: genes annotated to a Gene Ontology biological process

Genes (32):
- nec (necrotic)
- Tehao (tehao)
- BomBc1 (Bomanin Bicipital 1)
- BaraA2 (Baramicin A2)
- wek (weckle)
- cact (cactus)
- PGRP-SA (Peptidoglycan recognition protein SA)
- Dif (Dorsal-related immunity factor)
- Traf6 (TNF-receptor-associated factor 6)
- Tl (Toll)
- ea (easter)
- spz6 (spatzle 6)
- NT1 (Neurotrophin 1)
- tub (tube)
- pll (pelle)
- BomS3 (Bomanin Short 3)
- Spn27A (Serpin 27A)
- SPE (Spatzle-Processing Enzyme)
- Myd88 (Myd88)
- ndl (nudel)
- snk (snake)
- spz5 (spatzle 5)
- Hel89B (Helicase 89B)
- IKKbeta (I-kappaB kinase beta)
- Rel (Relish)
- dl (dorsal)
- Pli (Pellino)
- spz4 (spatzle 4)
- key (kenny)
- spz (spatzle)
- spz3 (spatzle 3)
- gd (gastrulation-defective)
